# TBPL2 (TATA-box binding protein like 2)

Organism: Homo sapiens
Source: ChEA3 tissue library, all tissues
Content: genes co-expressed with the factor in samples of this tissue

Co-expressed genes (300):
RPS2P2, TRAV39, RP11-656G20.1, AC004987.9, AC004692.5, TBC1D3P5, ACTR3P2, ACTL11P, RBMX2P3, CYB561D2, MS4A4E, NKX2-4, TRBV5-1, RP11-533F5.2, TRAV13-1, MRGPRX3, USP17L23, TRAV26-2, TRAV2, RP11-112N19.2, TRBV7-6, RP11-101E5.7, RP11-6K23.1, ELOBP2, TRBV23-1,
PPIAP6, REXO1L12P, AC074121.4, RP11-235D19.4, HMGB1P37, PAQR7, IGHV3-62, H3P12, TMEM210, RPS18P6, RP11-832N8.1, RPL21P6, CTC-232H10.1, ZNF707, RPL13AP25, HSP90AB3P, EEF1A1P21, RP11-42D20.1, GOLGA8G, AC005534.6, RPS2P24, ACTBP12, RP11-490G8.1, RP11-624L12.1, PREB,
OTOP3, RANP1, TRBJ2-3, RP11-564A8.4, RPSAP12, CTC-451P13.1, RP11-118H4.1, TMSB4XP2, RP11-324J13.1, RPL15P20, AC007041.2, MYL6P5, RPS27AP1, RPL10AP2, KLHL2P1, RP11-10G12.1, PLGRKT, RP11-253E3.1, RP11-545M17.3, RPLP0P6, CCDC112, RP11-183G22.1, RPS3AP5, RP11-69L16.5, RP4-612B18.1,
AMDHD1, AC079250.1, BAGE5, RP4-591B8.2, PABPC1L2A, RPL10P15, FBXO4, AC010468.1, BTF3P9, GOLGA8IP, RPL21P112, ABHD17AP1, RP11-646D13.1, RNASE10, RP11-382H24.2, RP11-561B11.1, LA16C-360H6.2, RP11-345J4.6, RPL12P32, DUX4L9, RANP6, KRT18P11, RP4-725G10.3, PHB1P3, PRAMEF20,
RP11-591L14.1, RPL29P12, RP11-267J23.1, LUZP4, RPS26P34, RPS3AP25, TMSB4XP1, CTD-2192J16.15, NPM1P51, RP11-133K1.1, PAXIP1, RPS18P9, TRBV7-5, RPS3AP26, RPL4P5, LUZP6, RP11-3K16.1, HNRNPDP1, RP11-377K22.2, RP11-319C21.1, AC005255.3, GRAMD4P2, RP11-12M9.4, MTO1, CTD-2102P23.1,
RP11-25I15.1, AC002075.4, UBA5, ZC3H4, CCT5P1, RPL10P1, RPL29P19, ATP1B3P1, RPSAP54, RPL18AP15, AP000281.1, GDF2, ACTG1P9, RP11-592N21.1, RP11-330L19.1, LSM10, RPL21P134, RPL4P2, RPL13AP20, CTD-2073O6.1, CRYGFP, SLC35G6, OSTF1P1, KRT18P26, TECRP1,
RP11-289K10.1, DUX4L28, RP11-355O1.7, RPS6P22, TRIM53BP, RPL24P7, RP11-234A1.1, RP11-353H3.1, ABRAXAS1, RPL7P32, PRELID1P1, HNRNPA3P8, CTD-2244C20.1, ACY3, NPM1P12, RPL7P6, RPL7P1, AC007679.1, KRT8P45, RPL21P7, RP11-1217F2.22, RP11-330L19.2, SSNA1, RPS24P8, CTD-3035D6.1,
NDUFB11, RPSAP15, NT5C, SCN3A, RPSAP49, NPM1P46, RPL14P3, ATP5PBP7, CMAHP, CD52, RP11-889L3.1, TRAV14DV4, ASIC4, PRAMEF17, DUX4L19, RPS2P28, ZNF807P, RP11-728K20.1, RPL7P44, RPS26P15, PRADC1P1, RP11-259G18.1, RPS3AP47, CCNDBP1, RP11-488L18.3,
EIF3KP1, RP11-546B8.5, RP11-213G2.5, RP11-407P2.1, RP11-147I11.1, RPS11P6, RPL26P19, AC073333.1, PTPRCAP, RP11-136I14.3, RP11-824M15.3, TCL1A, ATP8A2P3, EEF1A1P22, HNRNPLP1, RNF17, RPL34P18, RP11-777J24.1, RPL12P37, NF1P10, CXCL14, RPS2P46, ACTBP9, PCGF6, CREM,
CCDC22, RP4-706A16.3, RP11-793I11.1, AP000620.1, RP11-829H16.2, RPL32P9, SOX15, RP11-265D19.6, AC010677.5, RP11-214O14.1, CTC-484M2.1, RP11-50D9.1, M1AP, RP11-810O3.2, RP11-336N8.3, HNRNPA1P12, PDSS1, ERO1A, HNRNPA1P45, RPL23AP11, RP1-182O16.1, ATP6V1E2, IGHV4-31, RPL13AP7, AC093166.1,
RPS15AP1, SEC22A, RPL7P24, HMGB1P10, SPATA7, AC022210.2, PPIAL4E, TRIM60, MTFMT, AC016734.2, GPN2, AC097523.1, FTH1P23, RP11-335F8.2, RP11-761B3.1, RP11-318C24.1, EEF1A1P10, BOP1, RPL7P37, C11orf71, BIN2P2, CTD-2161E19.1, RP11-26H16.1, AC004386.4, EEF1A1P19,
RPS26P47, CTC-232P5.4, RPS26P31, RP11-74M13.4, RP11-220D10.1, CTA-351J1.1, RP11-558O12.1, RPS27P23, NME2P1, RP11-154D6.2, CATSPERB, RP11-151F5.2, SYTL4, TUBAP2, RP11-274E7.2, RPLP1P6, RPL21P33, TCHHL1, RP11-165N19.2, KRT18P38, SLC38A9, RPL13AP23, MTFP1, AC004453.8, FAUP1
